negative regulation of intracellular cholesterol transport
Rattus norvegicus, Gene Ontology annotations

Any process that stops, prevents, or reduces the frequency, rate or extent of the directed movement of cholesterol within cells.

Identifier: GO:0032384
Synonyms: down regulation of intracellular cholesterol transport; down-regulation of intracellular cholesterol transport; downregulation of intracellular cholesterol transport
Parent terms: is a negative regulation of cholesterol transport; is a negative regulation of intracellular sterol transport; is a regulation of intracellular cholesterol transport
Regulates: negatively regulates intracellular cholesterol transport
Child terms with annotated genes: negative regulation of receptor-mediated endocytosis involved in cholesterol transport (6)
Aspect: biological process
Evidence codes: ISO sequence orthology

Genes annotated directly (1):
- Abca2 (ATP binding cassette subfamily A member 2): acts upstream of, ISO

Further genes annotated to more specific terms (5):
- Mir17 (microRNA 17)
- Mir106a (microRNA 106a)
- Mir185 (microRNA 185)
- Pcsk9 (proprotein convertase subtilisin/kexin type 9)
- Mir27b (microRNA 27b)
